Organism: Caenorhabditis elegans
Source: WormBase anatomy annotations

Genes expressed here (1):
- lin-42 (PAS domain-containing protein;Period protein homolog lin-42): WBPaper00003729

Structure: V6L.papp
post-embryonic cell of pedigree V6L.papp
Identifier: WBbt:0007491
Parent terms: is a post-embryonic cell
